# positive regulation of cardioblast proliferation

Organism: Mus musculus
Source: Gene Ontology annotations
Aspect: biological process
Evidence codes: IEA electronic annotation; ISO sequence orthology

Any process that activates or increases the frequency, rate or extent of cardioblast proliferation.

Genes annotated directly (1):
- Pim1 (Pim1, proto-oncogene, serine/threonine kinase): involved in, IEA; ISO

Identifier: GO:1905062
Synonyms: up regulation of cardioblast proliferation; up-regulation of cardioblast proliferation; upregulation of cardioblast proliferation
Parent terms: is a regulation of cardioblast proliferation; is a positive regulation of cell proliferation involved in heart morphogenesis
Regulates: positively regulates cardioblast proliferation
